# phosphoenolpyruvate carboxykinase activity

Organism: Aspergillus nidulans FGSC A4
Source: Gene Ontology annotations
Aspect: molecular function
Evidence codes: IEA electronic annotation

Catalysis of the reaction: phosphate + oxaloacetate = phosphoenolpyruvate + CO2 + other reaction products.

Genes annotated directly (1):
- acuF (phosphoenolpyruvate carboxykinase PCK1): enables, IEA

Identifier: GO:0004611
Parent terms: is a carboxy-lyase activity
Child terms with annotated genes: phosphoenolpyruvate carboxykinase (ATP) activity (1)
